# FOXJ1 (forkhead box J1)

Organism: Homo sapiens
Source: ChEA3 tissue library, osteoblast
Content: genes co-expressed with the factor in samples of this tissue

Co-expressed genes (300):
FGFR3P1, PIK3R6, RP11-513D4.3, CTD-2515C13.1, DUTP5, AC017104.4, KRT8P23, OPN1MW2, SSU72P6, KRTAP9-12P, BRIX1P1, KRTAP4-2, PSKH2, RP11-21G20.4, HSPA6, AC016831.5, AK4P6, OR4P1P, RP11-1094M14.1, RP11-266I3.8, RP11-3J11.1, RP11-497J7.1, RP11-640A1.4, RPL39P33, HSPA7,
IL1RN, HSPA1B, RP11-410C4.1, HSPA1A, NDUFAF4P2, RP11-349G13.2, AC055876.1, RPS3AP15, NAMPT, CCL20, AC002075.3, SMOX, AC009313.2, CXCL8, ARC, SLC26A9, LL0YNC03-29C1.1, CTC-260E6.2, CFHR2, SPINK4, LLNLF-173C4.2, MRPL42P2, RP11-160C18.4, NR0B1, CTB-161J7.1,
BMP2, KRTAP13-2, GPR84, TMEM95, SLC16A6, PRSS22, RPL7P53, AC114814.2, SPRY2, ICOSLG, AKR1C1, RPL7L1P12, AC073465.2, GADD45G, AC064853.3, DNAJB1, UBC, DEDD2, CALML3, LTA, TPSP2, PPP1R15A, KCNF1, CYMP, MMP12,
TNFRSF1B, GJA8, CH507-9B2.1, DRC5, ATF1P1, PREX1, GPR68, AC009014.3, AC093166.4, ODF1, ADCY8, CH507-152C13.3, OR4D1, EGLN3, RASD1, IL38, PTGS2, CTRB2, LORICRIN, HCG4P8, IL6, CACNA1G, THBD, AKR1B10, RP4-725G10.4,
NMB, RP11-569G9.7, EEF1A1P39, ADAM30, CTRB1, SRXN1, ITPRIP, CTD-2195M15.1, CDKN1A, OR5AU1, FTHL18P, FGF6, LIF, RP11-29O6.2, SLC26A3, FRG2FP, DMRT3, CCR1, RP11-787D11.1, SQSTM1, ACP3, ADAM18, RP1-49C23.1, RGS16, ABTB3,
DNAJA4, CXCL2, ATF3, LPL, BPIFB4, PGD, PDPN, CH507-9B2.2, RP11-788A1.1, GDNF, EREG, ASCL1, AP001425.14, TEX55, CXCR4, ZNF705D, C19orf84, RP11-98D18.7, CCDC70, CCL1, CXCL3, SYNDIG1L, HSPH1, KB-1125A3.10, NEUROG1,
LARP7P2, SLC43A3, EGR4, BRD2, CTB-79E8.3, GML, RP5-836E8.1, HSP90AB1, SYT4, PHC2, CDH16, PITPNC1, DNAJA1, ADORA2BP1, KLHL21, MEPCE, RPS7P12, COXFA4L3, RP11-432M8.8, BCL11B, WNT5A, TSC22D1, GPHB5, AREG, SEMA4C,
NXF5, CTD-2224J9.4, IL24, NUMB, RP11-11A9.1, CTSL, TRIM16L, ZAR1L, GARIN4, NANOGP4, RPL21P13, COX5BP7, RP11-420K14.9, RRAD, COPS8, JARID2, TDP2, RP11-644F5.15, AIM2, FOXQ1, CHRNA3, SALL4P5, TNFRSF10A, SIGLEC17P, RDH8,
AHSA1, RP11-561N12.5, MRPL22P1, GLA, MFSD2A, PRDX1, LONRF3, HSPD1, TWNK, LRIG1, GID4, IQSEC3, GPATCH3, ATP1B2, CNNM4, RP11-536C10.1, PHLDA1, AEN, RP11-779O18.2, IRAK2, RP11-613E4.5, NINJ1, KB-1410C5.1, SLC66A1, PPP3R2,
DUSP6, TTC24, CHST1, GABARAPL3, AMPD3, PPIL1P1, REXO1L12P, SHH, POU3F1, ELK3, MT1G, GALR2, KCNK5, RP6-159A1.2, AIFM2, RPLP2P1, NTN1, CLCA1, BAG3, ACTL6B, RP11-88I21.1, GPR15, PROK2, DRGX, TREML3P,
AC254952.1, RP11-1053O12.1, SMIM2, OR6B1, GSC2, NOD2, VPS37B, ACR, GPN2, SLC6A15, PAGE2B, VDAC2P3, RND3, EOMES, RP11-432B6.1, KEAP1, STIP1, BICD1P1, SAGE4P, SLC35G2, THEMIS2, FOXA1, TCP11X3P, TMCC3, RPP25,
RP11-342M1.6, ELOVL7, WTAP, ZNF689, GFPT2, ZCCHC12, RPL18P11, RLN3, TPM3P6, OR55B1P, NTSR1, PACC1, CTA-85E5.6, CD2, AGXT2, B3GNTL1P1, KRTAP21-2, RSPH6A, NOB1, FAM32A, HSPA8, PDE6H, TNFRSF18, PRSS41, ADRM1
